Organism: Caenorhabditis elegans
Source: WormEnrichr library InterPro Domains 2019
Set type: genes whose proteins contain a domain or belong to a family

Genes (11):
let-70, ubc-1, ubc-12, ubc-13, ubc-17, ubc-21, ubc-25, ubc-7, ubc-9, uev-1, uev-3

Set: Ubiquitin-conjugating enzyme E2
